# spherical high-density lipoprotein particle

Organism: Bos taurus
Source: Gene Ontology annotations
Aspect: cellular component
Evidence codes: IBA biological aspect of ancestor; IEA electronic annotation; ISS sequence or structural similarity

A mature high-density lipoprotein (HDL) particle, converted from discoidal HDL particles following the esterification of cholesterol in the particle by phosphatidylcholine-sterol O-acyltransferase (lecithin cholesterol acyltransferase; LCAT).

Genes annotated directly (5):
- APOC2 (apolipoprotein C2): part of, IBA
- APOC3 (apolipoprotein C3): part of, IBA
- CLU (clusterin): part of, ISS
- APOA1 (apolipoprotein A1): part of, IEA
- APOA2 (apolipoprotein A2): part of, IBA; IEA

Identifier: GO:0034366
Synonyms: mature HDL; mature high-density lipoprotein particle; spherical HDL
Parent terms: is a high-density lipoprotein particle
